Organism: Homo sapiens
Source: ChEA3 tissue library, adipose
Content: genes co-expressed with the factor in samples of this tissue

Co-expressed genes (300):
SAFB2, ATP6V0C, EBF4, RPL28, PCGF2, CLASRP, RPS16, STX4, CCDC120, MAP7D1, KRI1, TERF2, CNOT3, CCNP, SF3B2, C8G, GFRA3, PLEKHA4, EPN1, VWA2, TSKS, GABRD, GAL3ST1, PTPN5, VASP,
RNF183, MYH9, YBX3, PYDC1, AC002985.3, RP5-874C20.8, RP11-169K16.8, SPEM1, MPO, CTD-2026G22.1, WFDC9, C6orf118, RASAL1, NT5C3AP1, MAEL, RP3-369A17.6, ZDHHC1, HAUS8, CATSPER3, TCN1, MROH2B, ARPC4-TTLL3, ZIM2, TMEM39B, EPX,
RIBC1, NLRP6, SMIM5, KRT17P5, CPSF4L, AC008074.1, PRRG2, FCN3, GMDS, AKAP8, LRRC56, CEACAM5, RBM11, SAXO4, AC074141.1, WBP2, KIF17, PMF1-BGLAP, RP11-1365D11.1, OTUD5, AQP7P3, ART5, SH2D2A, TCEA2, GYPA,
SLC8A3, AIRE, LYLDT1, EIF1, ALDH3A1, RBAK-RBAKDN, IL34, CCDC61, NCOR2, PTOV1, CFAP65, CXCL13, YWHABP2, THRAP3, GGT5, CIZ1, TNNT3, DHX40P1, SWSAP1, YJEFN3, ABLIM2, PCSK4, RHPN1, INMT-MINDY4, AC002310.11,
TTLL10, CCAR2, CACNA2D2, ZNF213, RADIL, CRACDL, USP11, TBATA, PAF1, HSF2BP, CANX, WNK3, RERE, CNNM3, RHOC, APOBEC3H, BATF, DLGAP3, CCDC9, ANP32B, CD81, TRPC3, PPP1R14A, SPMIP6, ILKAP,
NYAP1, DNM2, GORASP2, XRCC1, RAB3IL1, TMEM25, MST1R, LY75-CD302, ZNF707, TLE6, CHURC1-FNTB, LENG1, PDE4A, CRIP2, TOP1MT, ZNF775, BICRA, LOC102724594, TCOF1, RP11-468E2.4, RSPO2, DBNL, AURKC, REEP4, TMIGD3,
SKOR1, SMARCA4, FMNL3, PKIG, PHF8, IGLV8-61, ZBTB49, GGA3, TUT1, TRAIP, SH2D4B, DNAJC4, RFX1, PRCC, RP11-793H13.10, BST2, DCAF15, DENND6B, BAIAP2L2, EPHA2, MDH1B, MARK4, SCNN1D, TFEB, S100A2,
LAMC3, PELP1, PSME1, MTCL3, KCNQ4, SLC37A1, CCDC159, CASC3, CFAP61, TFPT, FOXP4, ETV7, CTF1, CHERP, NECTIN2, TSC2, SYS1-DBNDD2, CXXC1, CD177, MORN1, RHOA, FIP1L1, LMF2, AK7, ILF3,
LRSAM1, NOS3, PRKCSH, ZNF764, CCDC124, ARHGAP33, CHD4, DDRGK1, APOC3, LYPD3, ATN1, ADCY3, ADGRF2P, MTMR14, COX19, MIR1199, CEP131, TESC, SEMA4C, PRPH, IFT54, GOLGA8K, P2RY2, MPP2, ADAMDEC1,
CCDC163, TYROBP, PCIF1, TMEM40, REM1, ABI3, CAMTA2, ARHGAP1, MAML1, RHOT2, SSRP1, TMEM176B, CCDC62, MGRN1, CUX1, PPP1R12C, PLCG1, KHK, SRRT, BCL2L12, SPAG7, PARD6A, LIPT2, IRF3, LMTK1,
ZFPM1, S100A6, ADAM15, RAD23A, LHPP, GTF2F1, FUS, DGKG, CIRBP, DNAAF11, ATP8B3, VIL1, MLLT1, RALBP1, CEACAM19, CDKN3, WSCD1, SIPA1, FBRSL1, CFAP20DC, NCAPH2, SHF, NOC4L, DRC4, SLC4A1AP,
MED12, CNTROB, LAS1L, GNB2, IL15RA, IFFO1, PTPN23, CCNK, GIT1, ABC12-47964100C23.1, THOC6, TAB1, PDZD4, CES4A, DAZAP1, NDOR1, SUGP1, MAPKAPK2, CHTF18, DDX54, RANBP3, CTB-50L17.10, ADM, POLM, IFI27

Transcription factor: SAFB (scaffold attachment factor B)
